Disease: Norman-Roberts syndrome
Species: Homo sapiens
Database: GenCC gene-disease validity submissions
Identifier: MONDO:0009760

Genes (3):
- KATNB1 (katanin regulatory subunit B1): supportive (autosomal recessive, Orphanet) PMID:25521378 PMID:25521379
- RELN (reelin): moderate (autosomal recessive, Ambry Genetics); definitive (autosomal recessive, Illumina) PMID:10973257 PMID:16438965; strong (autosomal recessive, Labcorp Genetics (formerly Invitae)) PMID:7715726 PMID:10973257; supportive (autosomal recessive, Orphanet) PMID:10973257; 2 more
- NDE1 (nudE neurodevelopment protein 1): supportive (autosomal recessive, Orphanet) PMID:21529751 PMID:21529752
